Organism: Homo sapiens
Source: Harmonizome dataset HMDB Metabolites of Enzymes
Set type: metabolite
Association: protein-metabolite associations by manual literature curation
Measurement: association by literature curation

Genes (108):
CHPT1, GAL3ST1, DAGLB, TRPC6, PNLIPRP3, PLCB1, DGKH, CDIPT, PLCD1, PITPNM1, DGKB, PNPLA2, AGK, PLEKHM1, PRKCZ, DGAT2, PLCD4, UNC13B, DGKI, PLEKHM3, PLCZ1, PLCD3, SGMS1, PRKCI, TNS2,
CDS1, PLPP2, DAGLA, PNPLA4, STAC3, LPL, PLPP1, PLCE1, PRKCH, PLCB3, PNLIPRP1, PGS1, MOGAT2, PLCB2, ARHGAP29, PRKD2, TRPC7, MOGAT3, KSR2, PRKD3, LIPF, PRKCG, ARHGEF28, PNPLA3, SLC27A1,
DGAT2L6, PLPP3, RAF1, CDS2, PLCH2, CDC42BPB, DGKG, LIPC, PLCB4, PRKD1, AWAT2, RASGRP1, PNLIPRP2, ROCK2, ARHGAP45, PRKCA, DGKA, ROCK1, PRKCB, UNC13A, PRKCE, ARHGEF2, DEF8, CDC42BPG, LIPE,
PNLIP, RAPGEF2, RASSF1, MOGAT1, RASGRP4, PLCH1, PLCG2, CDC42BPA, MYO9B, PRKCD, DGKK, LIPG, RASGRP2, VAV3, CIT, DGKQ, DGKE, GMIP, PCYT1A, PRKCQ, AKAP13, CEL, BRAF, UNC13C, KSR1,
DGAT1, TRPC3, VAV2, AWAT1, PLCG1, ARAF, DGKD, SGMS2

Set: DG(20:2n6/0:0/22:6n3)
Link: http://www.hmdb.ca/metabolites/HMDB56320
